skeletal muscle (part 3 of 4)
Mus musculus, Alliance of Genome Resources curated wild-type expression

Identifier: EMAPA:35988
Parent terms: part of skeletal musculature
Child terms with annotated genes: pectoral girdle and thoracic body wall muscle (82); tongue muscle (453); rectus abdominis (4); transversus abdominis (4); axial muscle (136); latissimus dorsi (10); pelvic girdle muscle (19); digastric (2); masseter (38); mylohyoid (10); sternomastoid (7); temporalis (12); pterygoid (5); skeletal muscle tissue (307); oblique abdominal muscle (6); orbicularis oculi (1); limb muscle (747); neck muscle (24); cleidocephalicus muscle (2); tail muscle (3)
Aspect: anatomical structure
Further genes annotated only to more specific terms: 864

Genes expressed here, continued:
- Slc38a4: (TS23, RT-PCR) PMID:11820791
- Emilin1: (TS28, RT-PCR) PMID:14996434; (TS22, RNA in situ) PMID:12475644; 2 more
- Cenpu: (TS28, western) PMID:15116101
- Trbv14 (T cell receptor beta, variable 14): (TS28, RT-PCR)
- Nrgnos: (TS28, RT-PCR) PMID:20693275
- Mef2b: (TS26, RT-PCR) PMID:9443808; (TS24, RT-PCR) PMID:9443808; 3 more
- Nck1: (TS28, western) PMID:12808099; (TS28, northern) PMID:9737977
- Ca8: (TS28, northern) PMID:12531530
- Baz1b: (TS28, northern) PMID:9858827
- Lims2: (TS28, northern) PMID:12651156
- Tmprss3: (TS22, RNA in situ) PMID:12466854
- Zfpm2: (TS28, RT-PCR) PMID:17445768
- Gsk3b: (TS28, knock-in reporter); (TS28, western) PMID:28153048; 2 more
- Pwp2: (TS22, RNA in situ) PMID:12466854
- Ifnar2: (TS28, northern) PMID:11154225; (TS22, RNA in situ) PMID:12466854
- Vhl (von Hippel-Lindau tumor suppressor): (TS21, RNA in situ) PMID:8521303
- Col27a1: (TS28, RT-PCR) PMID:12714037
- Igf2r: (TS26, western) PMID:8001817; (TS28, RT-PCR)
- Pitx2 (paired-like homeodomain transcription factor 2): (TS28, northern) PMID:9539779; (TS28, northern) PMID:9147650; 3 more
- Pitpnm1: (TS28, northern) PMID:9245688
- Cftr: (TS28, RT-PCR)
- Neo1: (TS28, northern) PMID:9264410
- Mir1a-1: (TS26, northern) PMID:21957233
- Kcnj12: (TS28, RT-PCR)
- Cebpd: (TS28, northern) PMID:12175512
- Tead1: (TS21, RNA in situ) PMID:9671946; (TS23, RNA in situ) PMID:9671946; 1 more
- Ung: (TS28, northern) PMID:10871356
- Lbx1: (TS28, northern) PMID:8645601; (TS28, RNA in situ) PMID:8645601; 2 more
- Prrx1 (paired related homeobox 1): (TS28, northern) PMID:1360403; (TS28, northern) PMID:1383943
- Kcne5: (TS20, RNA in situ) PMID:10493825
- Hdac6 (histone deacetylase 6): (TS28, western) PMID:21791548
- Idh3g: (TS22, RNA in situ) PMID:17626619
- Cacnb3: (TS28, RT-PCR)
- Fas: (TS28, RT-PCR)
- Endog: (TS28, immunohistochemistry) PMID:17762883
- Sox9: (TS28, RT-PCR)
- Kif27: (TS28, northern) PMID:16459297
- Cacng4: (TS28, RT-PCR)
- Col15a1: (TS28, immunohistochemistry) PMID:11827796; (TS28, RT-PCR) PMID:9339358; 1 more
- Ciz1: (TS28, RT-PCR) PMID:22366453; (TS28, immunohistochemistry) PMID:22366453
- Srgap1: (TS28, northern) PMID:11672528
- Camk2n1os: (TS28, RT-PCR) PMID:20693275
- Ckb: (TS23, RNA in situ) PMID:1668275; (TS21, RNA in situ) PMID:1668275
- Nrk: (TS21, RNA in situ) PMID:10559491
- Foxp4: (TS28, northern) PMID:14516685
- Cdh1: (TS28, RT-PCR)
- Coro7: (TS28, northern) PMID:15327992; (TS28, western) PMID:15327992
- Tead3: (TS23, RNA in situ) PMID:9671946; (TS28, northern) PMID:9502435; 2 more
- Mib2: (TS28, northern) PMID:15824097; (TS28, northern) PMID:17987667
- Myo5a: (TS28, RT-PCR) PMID:28077597
- Ncam1: (TS23, RNA in situ) PMID:1421527; (TS24, immunohistochemistry) PMID:7881128; 1 more
- Dyrk1a: (TS28, northern) PMID:11159515; (TS22, RNA in situ) PMID:12466854; 2 more
- Mrln: (TS28, RT-PCR) PMID:28091529; (TS23, RNA in situ) PMID:25640239; 3 more
- Scin: (TS28, western) PMID:9819354
- Dnmt3a: (TS28, RT-PCR) PMID:12406579; (TS28, northern) PMID:9662389
- Pkd1: (TS20, RNA in situ) PMID:10781953; (TS22, immunohistochemistry) PMID:10677526
- Stc1: (TS23, immunohistochemistry) PMID:10810309; (TS28, northern) PMID:9794484; 1 more
- Rb1: (TS26, immunohistochemistry) PMID:15968549; (TS28, northern) PMID:2671991
- Cd44: (TS25, RT-PCR) PMID:8702806; (TS28, RT-PCR)
- Nrip1: (TS22, RNA in situ) PMID:12466854
- Wnt2: (TS28, northern) PMID:17943183
- Spint1: (TS28, RT-PCR) PMID:20152175
- Kpna2: (TS28, RT-PCR)
- Cyp7b1: (TS28, RT-PCR)
- Cnot3: (TS28, western) PMID:21741365
- Spint2: (TS28, RT-PCR) PMID:20152175
- Usp28: (TS28, RT-PCR) PMID:25313962
- Fxyd1: (TS28, northern) PMID:11410367
- Retnlb: (TS28, northern) PMID:11209052
- Lmod2: (TS28, RT-PCR) PMID:22157009
- Stat5b: (TS28, RT-PCR)
- Grid2: (TS28, RT-PCR)
- Met: (TS28, immunohistochemistry) PMID:21413988
- Meg3: (TS22, RNA in situ) PMID:9626496
- Sim2: (TS28, RT-PCR) PMID:8661115; (TS28, northern) PMID:8661115; 2 more
- Ldlr: (TS28, RT-PCR) PMID:15265030; (TS28, northern) PMID:8013374
- Oaz1: (TS28, RT-PCR)
- Bag1: (TS28, RT-PCR)
- Araf (Araf proto-oncogene, serine/threonine kinase): (TS24, northern) PMID:1690378; (TS28, northern) PMID:1690378; 1 more
- Frmd7: (TS27, western) PMID:19892780
- Ttc36: (TS28, RT-PCR) PMID:27826126
- Trip4: (TS25, RNA in situ) PMID:26924529
- Dmd: (TS28, northern) PMID:8954775; (TS23, RNA in situ) PMID:7987307; 5 more
- Slc2a12: (TS28, RT-PCR) PMID:15465484
- Vamp7: (TS28, northern) PMID:10564831
- Psmc1: (TS28, RT-PCR)
- Ndufb11: (TS28, northern) PMID:16962385
- Ccn2: (TS24, immunohistochemistry) PMID:18481203; (TS22, immunohistochemistry) PMID:18481203
- Zfp36: (TS28, RT-PCR)
- Xirp2: (TS28, northern) PMID:16708114
- Mfap2: (TS24, RNA in situ) PMID:8262979
- Rad1: (TS28, northern) PMID:9660799
- Ankrd2: (TS28, northern) PMID:10873377; (TS21, RNA in situ) PMID:10873377; 2 more
- Cnot1: (TS28, western) PMID:21741365
- Cd99: (TS28, northern) PMID:15978751
- Mapk3: (TS28, RT-PCR); (TS28, northern) PMID:14566055
- Ly6e: (TS28, RT-PCR) PMID:28679758
- Sema5a: (TS28, RT-PCR); (TS28, knock-in reporter)
- Fam120c: (TS28, RT-PCR) PMID:14585507
- Vgll3: (TS28, northern) PMID:19118645; (TS25, RNA in situ) PMID:19118645; 1 more
- Ebf1 (early B cell factor 1): (TS28, RT-PCR) PMID:24786561
- Slitrk5 (SLIT and NTRK-like family, member 5): (TS28, northern) PMID:14550773
- Cp: (TS28, RT-PCR)
- Gpc1: (TS21, immunohistochemistry) PMID:9438425
- Clca2: (TS28, RT-PCR); (TS28, RT-PCR) PMID:19210762
- Faf1: (TS28, RT-PCR)
- Pgam1: (TS22, RNA in situ) PMID:17626619
- Chaf1b: (TS24, RNA in situ) PMID:15226823; (TS22, RNA in situ) PMID:12466854
- Grk6: (TS28, northern) PMID:10506199
- Sgsm2: (TS28, northern) PMID:17509819
- Notch3 (notch 3): (TS28, RT-PCR); (TS28, northern) PMID:7918097
- Abcd1: (TS28, northern) PMID:10504404
- Tgm2: (TS28, northern) PMID:10825574; (TS28, RT-PCR) PMID:15857675
- Ppp2r5a: (TS24, RNA in situ) PMID:15226823
- Msrb1: (TS28, western) PMID:24191262
- Abhd3: (TS28, RT-PCR) PMID:11922611
- Ctf1: (TS21, immunohistochemistry) PMID:8625793; (TS23, immunohistochemistry) PMID:8625793; 1 more
- Grin2c: (TS28, RT-PCR)
- Cyp2f2: (TS28, RT-PCR) PMID:12745259
- Atp6v0a2: (TS28, northern) PMID:10722719
- Prmt3: (TS28, RT-PCR) PMID:19362146
- Dazap2: (TS28, northern) PMID:14530442
- Pdpk1: (TS28, western) PMID:10075713; (TS28, northern) PMID:10075713
- Des (desmin): (TS24, immunohistochemistry) PMID:7881128; (TS20, RT-PCR) PMID:22476899; 5 more
- Uncx: (TS28, northern) PMID:8855241
- Ufd1: (TS28, RT-PCR) PMID:14614146
- Npc1: (TS28, northern) PMID:9211850
- Adamtsl2: (TS25, RNA in situ) PMID:17509843
- H2-Q4: (TS28, RT-PCR) PMID:18416856
- Elavl1: (TS28, northern) PMID:9763509; (TS28, western) PMID:20584986
- Bak1: (TS28, RT-PCR); (TS28, RNase protection) PMID:11278671
- Fbp2: (TS28, RT-PCR)
- Ktn1: (TS26, RT-PCR) PMID:26586428
- Gcsam: (TS28, RT-PCR)
- Tcf7l2: (TS28, RT-PCR) PMID:11845287
- H19: (TS28, RNase protection) PMID:9234689; (TS28, northern) PMID:10884376; 5 more
- Nos2: (TS28, RT-PCR) PMID:15142832; (TS28, RT-PCR)
- Pde1c: (TS28, RT-PCR)
- Phf12: (TS28, northern) PMID:11390640
- Dnm3os: (TS23, knock-in reporter) PMID:18985749; (TS25, knock-in reporter) PMID:18985749
- Noc2l: (TS28, RT-PCR) PMID:16322561
- Nfatc1: (TS25, RNA in situ) PMID:9388475; (TS28, northern) PMID:9388475
- AY339874: (TS28, northern) PMID:15526289
- Sorl1: (TS28, northern) PMID:9510025; (TS28, northern) PMID:9726247
- Scmh1: (TS28, northern) PMID:10653359
- Tle5: (TS28, northern) PMID:7916324; (TS28, northern) PMID:8369224
- Slc9a1: (TS28, RT-PCR) PMID:21574244
- Dnm1: (TS28, immunohistochemistry) PMID:10398046
- Rbm24: (TS28, RT-PCR) PMID:25313962
- Cdkn1a: (TS22, RNA in situ) PMID:9651526; (TS22, RNA in situ) PMID:7729684; 3 more
- Smyd2: (TS28, RT-PCR) PMID:20305823
- Insl5: (TS28, RT-PCR)
- St8sia4: (TS28, northern) PMID:9499389
- Ptgdr: (TS28, RT-PCR)
- Tceal1: (TS21, RNA in situ) PMID:33100228
- Mtcp1: (TS28, RT-PCR)
- Myhc (myosin heavy chain, cardiac muscle complex): (TS26, RT-PCR) PMID:26586428
- Cib1: (TS28, northern) PMID:10051332
- Brk1: (TS28, northern) PMID:20861187; (TS28, knock-in reporter) PMID:20861187
- Srgap2: (TS28, northern) PMID:11672528
- Ptger2: (TS28, RT-PCR)
- Mrtfa: (TS28, northern) PMID:12397177
- Erbb2: (TS28, RT-PCR)
- Rbpms: (TS24, RNA in situ) PMID:15226823
- Tnnt2: (TS23, immunohistochemistry) PMID:36877136; (TS26, northern) PMID:16124007; 3 more
- Scn11a: (TS28, RT-PCR)
- Enah: (TS28, RT-PCR) PMID:1420303
- Myl3: (TS23, RNA in situ) PMID:2211821
- Tspyl2: (TS20, immunohistochemistry) PMID:12619135; (TS21, immunohistochemistry) PMID:12619135; 3 more
- Slc72a1 (solute carrier family 71 member 1): (TS28, northern) PMID:9299464
- Nctc1: (TS28, RT-PCR) PMID:9716667; (TS28, northern) PMID:9716667
- Bmal1 (basic helix-loop-helix ARNT like 1): (TS28, northern) PMID:9704006
- Mlph: (TS28, RT-PCR) PMID:12221080
- Med24: (TS28, northern) PMID:12093747
- Sox8: (TS28, knock-in reporter) PMID:11564878; (TS20, knock-in reporter) PMID:19638316
- Psap: (TS28, RT-PCR) PMID:15469878; (TS28, RT-PCR)
- Rtkn2: (TS28, RT-PCR) PMID:11740862
- Rhbdf1: (TS28, northern) PMID:8838797
- Lamc2: (TS28, RT-PCR) PMID:10805082
- Chst3: (TS28, RT-PCR); (TS28, knock-in reporter)
- Slc47a1: (TS28, RT-PCR) PMID:11161784
- Reck: (TS22, immunohistochemistry) PMID:16007210; (TS21, immunohistochemistry) PMID:16007210
- Ampd1: (TS26, western) PMID:27775065; (TS26, RT-PCR) PMID:27775065
- Htr1a: (TS28, RT-PCR)
- Oprd1: (TS28, RT-PCR)
- Sdsl: (TS28, RT-PCR) PMID:15757516
- Spa17 (sperm autoantigenic protein 17): (TS28, RT-PCR) PMID:11415432
- Vdac1: (TS28, western) PMID:19646951
- Trpc6: (TS27, RT-PCR) PMID:22411552
- Rps6ka2: (TS28, northern) PMID:10430666
- Kcnk1: (TS28, RT-PCR) PMID:9559671
- Rbfox1: (TS24, immunohistochemistry) PMID:11471052
- Hars1: (TS28, RT-PCR)
- Ptch2: (TS28, RT-PCR); (TS28, knock-in reporter)
- Scara5: (TS28, northern) PMID:23499552; (TS28, western) PMID:23499552; 1 more
- Slc11a2: (TS28, RT-PCR) PMID:8661115
- Glrp1: (TS28, RT-PCR)
- Ubxn8: (TS28, northern) PMID:9931425
- Rgl3: (TS28, northern) PMID:10869344
- Il1rl1: (TS28, RNase protection) PMID:8131748
- Map2k7: (TS28, northern) PMID:9312105
- Nxn: (TS28, northern) PMID:9119370
- Mrpl40: (TS28, RT-PCR) PMID:14614146
- Frs2: (TS28, RT-PCR) PMID:11335123
- Optn: (TS28, northern) PMID:15607428
- Mas1: (TS27, RT-PCR) PMID:7894489; (TS28, RNase protection) PMID:11798184
- Suclg2: (TS22, RNA in situ) PMID:17626619
- Ada: (TS28, RT-PCR)
- Vldlr: (TS28, northern) PMID:8013374
- Col6a4: (TS28, RT-PCR) PMID:21057832
- Bcr: (TS28, RT-PCR) PMID:14614146
- Cnot6: (TS28, western) PMID:21741365
- Rogdi: (TS28, RT-PCR) PMID:11740862
- Aldh1a1: (TS28, northern) PMID:9166904
- Aopep: (TS28, knock-in reporter) PMID:17803194; (TS28, northern) PMID:17803194
- Arhgap11a: (TS24, RNA in situ) PMID:15226823
- Clpp: (TS28, northern) PMID:10754102
- Wfdc2: (TS28, RT-PCR) PMID:12909348
- Slc11a1: (TS28, RT-PCR)
- Lrrc32: (TS28, northern) PMID:8840187
- Hjv: (TS25, RNA in situ) PMID:14985445; (TS27, northern) PMID:14749425; 2 more
- Sema6b: (TS28, northern) PMID:9361278; (TS20, RNA in situ) PMID:9361278
- F11r (F11 receptor): (TS28, RT-PCR) PMID:16914739
- Slc25a1: (TS28, RT-PCR) PMID:14614146
- Clec4d: (TS28, northern) PMID:9660840
- Prkag2 (protein kinase, AMP-activated, gamma 2 non-catalytic subunit): (TS28, RT-PCR) PMID:22683324
- Myf6: (TS28, RT-PCR) PMID:7721942; (TS28, RT-PCR) PMID:1374351; 2 more
- Hnrnpk: (TS28, northern) PMID:19170760
- Gnb1l: (TS28, northern) PMID:11350118; (TS28, RT-PCR) PMID:14614146
- Nle1: (TS28, northern) PMID:16611995
- Ckm (creatine kinase, muscle): (TS24, RNA in situ) PMID:9892671; (TS21, RNA in situ) PMID:1668275; 1 more
- Flna: (TS27, western) PMID:28175289; (TS22, RNA in situ) PMID:10679933
- Cyfip1: (TS22, RNA in situ) PMID:9756361
- Atxn7: (TS28, northern) PMID:12039035; (TS28, western) PMID:12039035
- Cnmd: (TS27, northern) PMID:11357195
- Sytl1: (TS28, RT-PCR) PMID:11243866
- Hgs: (TS28, northern) PMID:7565774
- Edn1: (TS28, RT-PCR)
- Cox17: (TS28, northern) PMID:12370308
- Ptger3: (TS28, RT-PCR)
- Uchl3: (TS28, northern) PMID:11829485
- Gprc6a: (TS28, RT-PCR) PMID:15816861
- Gstt2: (TS28, RT-PCR)
- Tmem59l: (TS24, RNA in situ) PMID:15226823
- Ptprk: (TS28, northern) PMID:9510027
- Vps35: (TS28, RT-PCR)
- Asap1: (TS28, western) PMID:9819391; (TS28, northern) PMID:9819391
- Frk: (TS28, RT-PCR)
- Frzb: (TS28, northern) PMID:9118218; (TS28, RT-PCR)
- Cyp2u1: (TS28, RT-PCR) PMID:15752708
- Tsc2: (TS27, northern) PMID:8777431; (TS26, northern) PMID:8777431; 1 more
- Tfb2m: (TS28, RT-PCR)
- Cd55: (TS28, RT-PCR)
- Lepr: (TS28, northern) PMID:8616721; (TS28, RT-PCR)
- Lif: (TS28, RNase protection) PMID:7689430; (TS28, RNase protection) PMID:10202003
- Cxadr: (TS28, RT-PCR) PMID:21269662
- Cdx2 (caudal type homeobox 2): (TS28, RT-PCR)
- Acta2 (actin alpha 2, smooth muscle, aorta): (TS21, RNA in situ) PMID:8575061; (TS23, RNA in situ) PMID:8575061; 1 more
- Il11ra1: (TS28, northern) PMID:8662802; (TS28, RT-PCR) PMID:8973540
- Hacd1: (TS28, RT-PCR) PMID:26160855; (TS20, knock-in reporter) PMID:26160855; 1 more
- Camk2n1: (TS28, RT-PCR) PMID:20693275
- Scaf4: (TS22, RNA in situ) PMID:12466854
- Ptdss2: (TS28, northern) PMID:12361952
- Tpsab1: (TS28, RT-PCR) PMID:14583634; (TS28, RT-PCR)
- Tor1b: (TS26, western) PMID:20015956; (TS28, western) PMID:20015956; 1 more
- Tab2: (TS28, northern) PMID:12556483
- Prss12: (TS28, knock-in reporter); (TS28, RT-PCR)
- Tdg (thymine DNA glycosylase): (TS26, RNA in situ) PMID:9794235
- Tnk2: (TS28, northern) PMID:16052498; (TS28, western) PMID:16052498
- Sf3b4: (TS28, northern) PMID:9097020
- Foxj2: (TS28, northern) PMID:11025217
- Sncg: (TS28, RT-PCR) PMID:18424589
- Tnfrsf19: (TS28, northern) PMID:10764796
- Igkc: (TS28, northern) PMID:9032278; (TS28, RT-PCR)
- Tha1: (TS28, RT-PCR) PMID:15757516
- Col6a6: (TS27, RT-PCR) PMID:18276594; (TS28, RT-PCR) PMID:18276594; 1 more
- Dsc2: (TS28, RT-PCR)
- Flrt2: (TS28, northern) PMID:16872596
- Btbd8: (TS28, RT-PCR) PMID:29262337
- Tlnrd1: (TS28, northern) PMID:11247670
- Cox7c: (TS28, northern) PMID:9615220
- Cnot9: (TS28, western) PMID:21741365
- Crx: (TS28, RT-PCR) PMID:15703187
- Nfu1: (TS28, northern) PMID:12915448
- Syp: (TS22, immunohistochemistry) PMID:10398046
- Arnt2: (TS25, RNA in situ) PMID:12502753; (TS23, RNA in situ) PMID:12502753; 1 more
- Impact: (TS28, northern) PMID:9256468
- Aurkb: (TS28, RT-PCR)
- Vcl: (TS28, immunohistochemistry) PMID:28153048; (TS28, western) PMID:18061163; 1 more
- Rad50: (TS28, northern) PMID:8910585; (TS27, northern) PMID:8910585; 1 more
- Mag: (TS28, RT-PCR)
- B3galt2: (TS28, knock-in reporter); (TS28, RT-PCR)
- Ebag9 (estrogen receptor-binding fragment-associated gene 9): (TS28, western) PMID:11374862; (TS28, northern) PMID:11374862
- Cavin4: (TS28, northern) PMID:18332105
- Vtn: (TS26, immunohistochemistry) PMID:19760599; (TS24, RNA in situ) PMID:15226823
- Bex2: (TS21, RNA in situ) PMID:33100228; (TS28, RT-PCR) PMID:25143383
- Cnn1: (TS28, RT-PCR) PMID:22157009; (TS28, RNA in situ) PMID:8636144
- Ntn3: (TS22, RNA in situ) PMID:10366627
- Slc35a2: (TS28, northern) PMID:10578063
- Notch2: (TS28, RT-PCR)
- Fxyd5: (TS28, northern) PMID:9032278
- Pfkm: (TS28, northern) PMID:15020257; (TS22, RNA in situ) PMID:17626619
- Pofut2: (TS22, RNA in situ) PMID:12466854
- Hip1r: (TS28, northern) PMID:10613908; (TS28, western) PMID:10613908
- Atp9a: (TS28, RT-PCR) PMID:11161784
- Morc3 (microrchidia 3): (TS22, RNA in situ) PMID:12466854
- Cacna1c: (TS24, RT-PCR) PMID:9004034; (TS28, RT-PCR); 9 more
- C2cd2: (TS22, RNA in situ) PMID:12466854
- Dll1: (TS23, knock-in reporter) PMID:10473134
- Hba: (TS28, northern) PMID:8838797
- H3f3a: (TS21, northern) PMID:9415489
- Mir1a-2: (TS26, northern) PMID:21957233
- Itpr2: (TS28, RT-PCR) PMID:11860456
- 4930503L19Rik: (TS28, RT-PCR) PMID:19622765
- Retreg3: (TS28, northern) PMID:19838196
- Myh14: (TS28, RT-PCR) PMID:14594953; (TS28, RT-PCR) PMID:19240025
- F2rl1: (TS28, RT-PCR) PMID:20152175
- Eya3: (TS28, northern) PMID:9049631; (TS28, RT-PCR) PMID:19102749
- Slc3a2: (TS28, northern) PMID:21711689
- Mnt: (TS24, RNA in situ) PMID:15226823
- Smim11: (TS22, RNA in situ) PMID:12466854
- Ca13: (TS22, RNA in situ) PMID:17626619
- Ccna2: (TS28, RT-PCR)
- Ube4b: (TS27, western) PMID:22174917; (TS24, western) PMID:22174917; 3 more
- Ubqln4: (TS28, northern) PMID:11162551
- Mst1r: (TS28, northern) PMID:8545120
- Esrrg: (TS28, RT-PCR); (TS28, knock-in reporter); 1 more
- Mest: (TS25, RT-PCR) PMID:9601990
- Kif1b: (TS28, northern) PMID:10571041
- Myh3: (TS25, immunohistochemistry) PMID:29758057; (TS20, RNA in situ) PMID:2211821; 6 more
- Timp2: (TS28, northern) PMID:9013889; (TS28, RT-PCR) PMID:28077597
- Bex4: (TS28, RT-PCR) PMID:25143383
- Acox1: (TS28, northern) PMID:10672038; (TS28, northern) PMID:10504404; 1 more
- Rmc1: (TS28, northern) PMID:9211850
- Cbx1: (TS28, northern) PMID:1708124
- Dhh: (TS28, RT-PCR)
- Ctsc: (TS28, RT-PCR)
- Adgre5: (TS28, knock-in reporter); (TS28, RT-PCR)
- Pcbp2: (TS28, RNA in situ) PMID:12951055; (TS28, RT-PCR) PMID:12951055
- Fzd1: (TS28, knock-in reporter); (TS28, RT-PCR)
- H13: (TS28, northern) PMID:12972007; (TS28, RT-PCR) PMID:16730383
- Dscaml1: (TS28, northern) PMID:12051741
- Mrpl23: (TS28, northern) PMID:9344651
- Rrad: (TS28, RNA in situ) PMID:16221735; (TS23, RNA in situ) PMID:16221735; 1 more
- Gnb1 (guanine nucleotide binding protein (G protein), beta 1): (TS28, RT-PCR)
- Cited4: (TS28, northern) PMID:12504852; (TS24, RNA in situ) PMID:15226823
- Pglyrp4: (TS28, RT-PCR) PMID:15177568
- Defb50: (TS28, RT-PCR) PMID:14659016
- Ebf4: (TS28, RT-PCR) PMID:24786561
- Lmo7: (TS28, northern) PMID:11829485
- Phf6: (TS28, northern) PMID:17698420
- Pax7: (TS28, western) PMID:34650038; (TS21, RNA in situ) PMID:1982921; 1 more
- Mir375: (TS28, RT-PCR) PMID:20584986
- Rras: (TS28, RT-PCR)
- Prkx: (TS24, immunohistochemistry) PMID:15879576
- Foxj1: (TS28, RT-PCR) PMID:28666954
- Myg1: (TS28, RT-PCR) PMID:19014353
- Foxf1: (TS28, northern) PMID:9486531
- Iws1: (TS28, immunohistochemistry) PMID:30208029
- Sdc4: (TS28, immunohistochemistry) PMID:17855775
- Igh-V7183: (TS28, RT-PCR)
- Myod1: (TS20, RNA in situ) PMID:26969076; (TS20, RNA in situ) PMID:8565855; 19 more
- Rgs12: (TS22, immunohistochemistry) PMID:16145674
- Rock2: (TS28, northern) PMID:8772201
- Map2k6: (TS28, RT-PCR)
- Ifngr2: (TS22, RNA in situ) PMID:12466854
- Oprk1: (TS28, RT-PCR)
- Cct8 (chaperonin containing TCP1 subunit 8): (TS22, RNA in situ) PMID:12466854
- Sorcs2: (TS24, RNA in situ) PMID:11165493; (TS22, RNA in situ) PMID:11165493
- Adgrg6: (TS28, RT-PCR) PMID:15189448
- Tiam2: (TS28, northern) PMID:10364228
- Fabp2: (TS28, RT-PCR)
- Anp32e: (TS24, RNA in situ) PMID:15226823
- Gigyf1: (TS28, northern) PMID:12771153
- Pde1b: (TS28, RT-PCR)
- Sac3d1: (TS28, northern) PMID:18838617
- Pax6: (TS28, RT-PCR) PMID:15703187; (TS28, RT-PCR) PMID:28077597
- Crkl (Crk like proto-oncogene, adaptor protein): (TS28, RT-PCR) PMID:14614146
- Ewsr1: (TS28, western) PMID:11422378
- Panx1: (TS28, immunohistochemistry) PMID:29744875; (TS28, western) PMID:29744875; 3 more
- Nphs1 (nephrosis 1, nephrin): (TS23, RT-PCR) PMID:19470472
- Map4: (TS21, RNA in situ) PMID:8631255; (TS24, RNA in situ) PMID:8631255; 3 more
- Htr2b: (TS28, RT-PCR)
- Dtna: (TS28, western) PMID:15261837; (TS20, immunohistochemistry) PMID:15261837; 2 more
- Icosl: (TS28, northern) PMID:10657606; (TS28, northern) PMID:11390480
- Ptpn2: (TS28, northern) PMID:1731319
- Abi1: (TS28, RT-PCR)
- Rhobtb2: (TS28, northern) PMID:12426103
- Ebf2: (TS28, RT-PCR) PMID:24786561
- Slc19a2: (TS28, RT-PCR) PMID:12031504
- Slc25a4: (TS28, northern) PMID:27048932; (TS28, western) PMID:27048932
- Matr3: (TS23, immunohistochemistry) PMID:36877136
- Abcc9: (TS28, RT-PCR) PMID:25313962
- Etv1: (TS23, RNA in situ) PMID:9285689; (TS28, northern) PMID:9285689
- Ptgis: (TS28, RT-PCR) PMID:12745259
- Tmsb10: (TS28, RT-PCR) PMID:19233202
- Hoxc10: (TS28, RT-PCR)
- Bmp6: (TS28, northern) PMID:2734307
- Cib3: (TS28, RT-PCR) PMID:18611855
- Foxm1: (TS26, immunohistochemistry) PMID:21270518
- Coro1a: (TS28, northern) PMID:9778037
- Uqcrq: (TS28, RT-PCR) PMID:16901643
- Pknox1: (TS28, RNase protection) PMID:10381567; (TS22, RNA in situ) PMID:12466854
- Fos: (TS28, RT-PCR)
- Tfdp2 (transcription factor Dp 2): (TS28, northern) PMID:9000141
- Tub: (TS28, northern) PMID:9700199
- Acvr1b: (TS28, northern) PMID:7577669
- Fst: (TS28, RT-PCR) PMID:18795097
- Lamtor1: (TS28, northern) PMID:19177150
- Sdha (succinate dehydrogenase complex, subunit A, flavoprotein (Fp)): (TS22, RNA in situ) PMID:17626619
- Sav1: (TS28, northern) PMID:11027580
- Adnp2: (TS28, RT-PCR) PMID:18179478
- Rp2: (TS28, northern) PMID:9697692
- Cops2 (COP9 signalosome subunit 2): (TS28, western) PMID:15183309; (TS28, northern) PMID:10087198
- Igdcc4 (immunoglobulin superfamily, DCC subclass, member 4): (TS28, northern) PMID:10708514; (TS23, RNA in situ) PMID:10708514
- Adipor2: (TS28, knock-in reporter); (TS24, RNA in situ) PMID:15226823; 1 more
- Xrcc1: (TS28, RT-PCR)
- Cilp2: (TS28, RT-PCR) PMID:21880736
- 1700021F13Rik: (TS25, RT-PCR) PMID:36318802
- Zfp64: (TS26, immunohistochemistry) PMID:18430783; (TS26, RNA in situ) PMID:18430783
- Zfp768: (TS24, RNA in situ) PMID:15226823
- Vax2: (TS28, RT-PCR) PMID:15703187
- Med13: (TS28, northern) PMID:12093747
- Manf: (TS28, RT-PCR) PMID:18718866; (TS28, western) PMID:18718866; 1 more
- Foxp2: (TS28, northern) PMID:11358962
- Serpine2: (TS28, northern) PMID:8306878; (TS24, RT-PCR) PMID:12713735
- Clcf1: (TS24, RNA in situ) PMID:15683542; (TS24, RT-PCR) PMID:15683542; 1 more
- Zfp422: (TS27, northern) PMID:12952191; (TS23, northern) PMID:12952191; 2 more
- Rhobtb1: (TS28, northern) PMID:12426103
- Extl2: (TS28, RT-PCR) PMID:10965119; (TS28, northern) PMID:10965119; 1 more
- Syngr2: (TS28, northern) PMID:9760194
- Pvalb: (TS28, RT-PCR)
- Calm4: (TS28, northern) PMID:12970338
- Mbnl3 (muscleblind like splicing factor 3): (TS28, northern) PMID:12915312
- Mypop: (TS28, RT-PCR) PMID:15615774
- Noc3l: (TS28, RT-PCR) PMID:11146508
- Jph2: (TS28, western) PMID:11535622; (TS28, western) PMID:10949023; 2 more
- Ssh2: (TS28, northern) PMID:14531860
- Dact2 (dishevelled-binding antagonist of beta-catenin 2): (TS28, northern) PMID:16881060
- Efemp2 (epidermal growth factor-containing fibulin-like extracellular matrix protein 2): (TS28, northern) PMID:10380882; (TS28, RT-PCR); 1 more
- Sox4os: (TS28, RT-PCR) PMID:26802803
- Mstn: (TS28, northern) PMID:9139826; (TS28, RT-PCR) PMID:18795097
- Psmg1: (TS22, RNA in situ) PMID:12466854; (TS28, northern) PMID:10872820
- Tnni2: (TS28, RT-PCR) PMID:16124007; (TS26, northern) PMID:16124007; 3 more
- Slk: (TS28, western) PMID:28153048; (TS28, western) PMID:12480135
- Emp3: (TS23, northern) PMID:9204931
- Camk4: (TS28, RT-PCR)
- Eif4h: (TS28, RT-PCR) PMID:11003705; (TS28, western) PMID:11003705
- Bcl10: (TS28, northern) PMID:10187815
- Hmga2: (TS22, RNA in situ) PMID:9824208
- Pdzrn3: (TS28, immunohistochemistry) PMID:17576800; (TS28, western) PMID:17576800; 2 more
- Mir128-1 (microRNA 128-1): (TS28, RT-PCR) PMID:29453456
- Brd2: (TS24, RNA in situ) PMID:15226823
- Apaf1: (TS27, RT-PCR) PMID:25940086
- Snai3: (TS28, northern) PMID:10606664
- App: (TS22, RNA in situ) PMID:12466854
- Alpk3: (TS28, northern) PMID:11418590
- Jup: (TS28, RT-PCR); (TS20, immunohistochemistry) PMID:9638336; 1 more
- Duoxa1: (TS28, RT-PCR) PMID:20233719
- 1700012B09Rik: (TS28, RT-PCR) PMID:28666954
- Sphk2: (TS28, northern) PMID:10751414
- Surf1 (surfeit gene 1): (TS28, western) PMID:12566387
- Arvcf: (TS28, RT-PCR) PMID:14614146
- Insm2: (TS28, northern) PMID:21343251
- Sparc: (TS28, northern) PMID:3384223
- Spock1: (TS24, RNA in situ) PMID:10842087; (TS22, RNA in situ) PMID:10842087; 1 more
- Kmt5c: (TS28, northern) PMID:18676810
- Eef1a1: (TS28, RT-PCR)
- Cd247 (CD247 antigen): (TS28, RT-PCR)
- Htr1f: (TS28, RT-PCR)
- Plod1: (TS28, RT-PCR) PMID:11157981
- Gla: (TS28, RT-PCR)
- Trpc1: (TS27, RT-PCR) PMID:22411552
- Tkt: (TS28, northern) PMID:8969223
- Gas1: (TS28, RT-PCR)
- Ank1: (TS28, RT-PCR) PMID:20142475
- Lmna: (TS28, immunohistochemistry) PMID:2680424; (TS27, immunohistochemistry) PMID:2680424
- Lrp1: (TS28, northern) PMID:7514554; (TS28, northern) PMID:8013374
- Slc22a6: (TS28, RT-PCR)
- Bdkrb1: (TS28, RT-PCR)
- Slc9a6: (TS28, knock-in reporter); (TS28, RT-PCR)
- Cfap57: (TS28, RT-PCR) PMID:21574244
- Cyp2d22: (TS28, RT-PCR) PMID:12745259
- Pycard: (TS28, northern) PMID:11139337
- Nagk: (TS28, northern) PMID:10824116
- Tfeb: (TS28, northern) PMID:9806910
- Dmwd: (TS28, northern) PMID:7633444
- F8: (TS28, RT-PCR)
- Pcyt1b: (TS28, northern) PMID:12842190
- Chst4: (TS28, northern) PMID:10435581
- Gmfg: (TS28, northern) PMID:16873721
- Mef2d: (TS28, northern) PMID:8614558; (TS24, RNA in situ) PMID:8026334
- Six5: (TS28, RT-PCR) PMID:9158137
- Asxl2: (TS28, northern) PMID:16412590
- Rlim: (TS28, northern) PMID:11013082
- Fh1: (TS22, RNA in situ) PMID:17626619; (TS28, northern) PMID:9032278
- Retreg1: (TS28, northern) PMID:19838196
- Fkbp5: (TS28, RT-PCR)
- P2ry4: (TS28, immunohistochemistry) PMID:21413988
- Nat8l (N-acetyltransferase 8-like): (TS28, RT-PCR) PMID:21454531
- Adrb1: (TS28, RT-PCR)
- Mpc1: (TS28, western) PMID:27176894
- Rgs3: (TS28, northern) PMID:12036301
- Plrg1: (TS28, northern) PMID:19307306
- Itga5: (TS28, RT-PCR)
- Acad8: (TS28, western) PMID:35727412
- Kif3b: (TS28, western) PMID:7559760
- F2r: (TS28, northern) PMID:15457341
- Sim1 (single-minded family bHLH transcription factor 1): (TS28, northern) PMID:8927054
- Vav2: (TS28, RT-PCR)
- Cyp1a1: (TS28, RT-PCR) PMID:15752708; (TS28, RT-PCR) PMID:12745259
- Tpk1: (TS28, northern) PMID:10567383
- Etv5: (TS28, northern) PMID:9285689; (TS23, RNA in situ) PMID:9285689
- Rbl1: (TS27, northern) PMID:7490090; (TS28, northern) PMID:7490090
- Birc6: (TS28, northern) PMID:9628897
- Tmsb15a: (TS28, RT-PCR) PMID:19233202
- Lrrk2 (leucine-rich repeat kinase 2): (TS28, northern) PMID:18045479
- Commd7: (TS28, northern) PMID:12801642
- Dapk1: (TS28, northern) PMID:11485996
- Erap1: (TS28, RT-PCR)
- Calu: (TS28, RT-PCR) PMID:14980715; (TS28, northern) PMID:14980715
- Pafah1b2: (TS28, RT-PCR)
- Col4a1: (TS28, RT-PCR)
- Hspa5: (TS28, RT-PCR); (TS28, northern) PMID:15459690
- Ngf: (TS28, RT-PCR)
- Plch1: (TS24, RNA in situ) PMID:15226823
- Pecam1: (TS26, immunohistochemistry) PMID:26243869; (TS28, RT-PCR) PMID:16956626; 1 more
- Ldb3: (TS27, RT-PCR) PMID:22846424; (TS27, RT-PCR) PMID:12499364; 8 more
- Ei24: (TS28, RT-PCR); (TS28, northern) PMID:10965130
- Tmem26: (TS28, RT-PCR) PMID:21980401
- Cdh4: (TS28, northern) PMID:8247017
- Cemip2: (TS28, northern) PMID:10767548
- Myog: (TS25, RNA in situ) PMID:1525038; (TS24, RNA in situ) PMID:9892671; 22 more
- Nphp1: (TS28, RT-PCR) PMID:10739664
- P2ry1 (purinergic receptor P2Y, G-protein coupled 1): (TS28, RT-PCR); (TS28, immunohistochemistry) PMID:21413988
- Pkhd1: (TS28, northern) PMID:12191969
- Tgfbrap1: (TS28, northern) PMID:20961651
- Cr1l (complement C3b/C4b receptor 1 like): (TS28, RT-PCR)
- Cyp4b1: (TS28, RT-PCR) PMID:15752708; (TS28, RT-PCR) PMID:12745259
- Krit1: (TS26, RNA in situ) PMID:12204286; (TS20, RNA in situ) PMID:12204286; 2 more
- Slc35a1: (TS28, northern) PMID:10578063
- Myo15a (myosin XVA): (TS28, northern) PMID:9703981
- Rasgrf1: (TS28, western) PMID:8299730
- Kirrel1: (TS23, RT-PCR) PMID:19470472
- Becn2: (TS28, RT-PCR) PMID:23954414
- Tnnc1 (troponin C, cardiac/slow skeletal): (TS26, RT-PCR) PMID:16124007; (TS26, northern) PMID:16124007; 2 more
- Wasf2: (TS28, RT-PCR) PMID:12856283
- Fmr1: (TS28, RT-PCR) PMID:19362146
- Sytl2: (TS28, RT-PCR) PMID:11243866; (TS28, RT-PCR) PMID:11327731
- Kcnh1: (TS28, RT-PCR)
- Cth: (TS28, western) PMID:15038791; (TS28, northern) PMID:15038791
- Myl1: (TS23, nuclease S1) PMID:2534378; (TS28, RT-PCR) PMID:7721942; 9 more
- Ctf2: (TS22, RNA in situ) PMID:15051883
- Tmprss13: (TS28, RT-PCR)
- Cyp8b1: (TS28, RT-PCR) PMID:12745259
- Ptov1: (TS24, RNA in situ) PMID:15226823
- Hk2: (TS22, RNA in situ) PMID:17626619; (TS28, RT-PCR) PMID:32152094; 1 more
- Idh2: (TS28, western) PMID:25218477; (TS28, RT-PCR); 1 more
- Eif4g2: (TS28, northern) PMID:9027506
- Fzd6: (TS28, RT-PCR)
- Gapdh: (TS22, RNA in situ) PMID:17626619
- Rida: (TS28, RT-PCR)
- Stx19: (TS28, western) PMID:16420529
- Fanca: (TS28, northern) PMID:11918676; (TS28, western) PMID:11918676
- Drd1: (TS28, RT-PCR)
- Mllt3: (TS28, RT-PCR) PMID:11439343
- Rtkn (rhotekin): (TS28, RT-PCR)
- Cd27 (CD27 antigen): (TS28, RT-PCR)
- Gria2 (glutamate receptor, ionotropic, AMPA2 (alpha 2)): (TS28, RT-PCR)
- Sst (somatostatin): (TS28, RT-PCR)
- Col18a1: (TS28, northern) PMID:7876242
- Map3k7cl: (TS22, RNA in situ) PMID:12466854
- Tango2: (TS28, RT-PCR) PMID:14614146
- Slc22a30: (TS28, RT-PCR) PMID:19417012
- Cdc45: (TS28, RT-PCR) PMID:14614146
- Cops5: (TS28, western) PMID:15183309
- Phyh (phytanoyl-CoA hydroxylase): (TS26, northern) PMID:10686344; (TS27, northern) PMID:10686344; 1 more
- Capn3 (calpain 3): (TS24, RNA in situ) PMID:10607827; (TS28, RT-PCR) PMID:10330145; 1 more
- Utrn: (TS20, RNA in situ) PMID:8589441; (TS28, western) PMID:39760982; 2 more
